Organism: Homo sapiens
Source: MSigDB 2026.2.Hs, GO biological process

Members (7):
- AWAT2 (acyl-CoA wax alcohol acyltransferase 2)
- DGAT1 (diacylglycerol O-acyltransferase 1)
- DGAT2 (diacylglycerol O-acyltransferase 2)
- DGAT2L6 (diacylglycerol O-acyltransferase 2 like 6)
- MOGAT2 (monoacylglycerol O-acyltransferase 2)
- MOGAT3 (monoacylglycerol O-acyltransferase 3)
- PLA2G4A (phospholipase A2 group IVA)

Set: GOBP_MONOACYLGLYCEROL_BIOSYNTHETIC_PROCESS
monoacylglycerol biosynthetic process
Exact source: GO:0006640
